DGIdb Drug Targets 2026
Organism: Homo sapiens
Source: Harmonizome
Sets of proteins targeted by drugs by data aggregation

GALR2 (GALANIN(10-29) (PIG))
CALCR ([125I]CALCITONIN)
IL1B (POLYVALENT VACCINE)
DRD2 (APLINDORE)
CD19 (ALLOGENEIC ANTI-CD19-CAR-CD28-IL-15-EXPRESSING NATURAL KILLER T-CELLS)
NR3C1 (RESOCORTOL BUTYRATE)
FDFT1 (COMPOUND 15 [PMID: 19456099])
CHRNA3 (Α-CONOTOXIN AUIB)
CMKLR1 (COMPOUND 14F [PMID: 35063894])
P2RY13, P2RY11, P2RY1 (ATPΓS)
PTH, FDPS (IBANDRONATE SODIUM)
IGF2R (MANNOSE 6-PHOSPHATE)
GRIK3, GRIK5, GRIK4, GRIK1 ([3H]KAINATE)
HMGCR (COMPOUND 4I [PMID: 2296036])
PPARD (KD3010)
NPY4R, NPY5R, NPY2R (NPY-(13-36) (PIG))
VEGFA, FLT1 (EW-A-401)
KDM4E (FLAVONOL)
TLR8, TLR7 (RESIQUIMOD PEGOL)
CXCR1 ([125I]MINI-TYRRS)
DPP9, DPP8 (COMPOUND 42 [PMID: 37721854])
CYP3A5, OPRD1, OPRK1, OPRM1 (PROPOXYPHENE; A racemate of the (1R,2R)- and (1S,2R)- diastereoisomers. (Chemical Entities of Biological Interest Ontology, CHEBI_8497))
CYP2D6, OPRD1, OPRK1, OPRM1 (DIHYDROMORPHINE; A morphinane alkaloid that has formula C17H21NO3. (Chemical Entities of Biological Interest Ontology, CHEBI_4575))
CXCR4, CYP2D6 (COMPOUND 46C [PMID: 29350534])
FGFR1 (FGF-21)
PIK3CG (TG100-115)
PTAFR (SDZ 64-412)
EZH2 (TAZEMETOSTAT HYDROBROMIDE)
LIMK2 (COMPOUND 22M [PMID: 19831390])
PPIA (SCY 635)
